# L-Alanine

Organism: Homo sapiens
Source: Harmonizome dataset HMDB Metabolites of Enzymes
Set type: metabolite
Association: protein-metabolite associations by manual literature curation
Measurement: association by literature curation

The L-enantiomer of alanine. (Chemical Entities of Biological Interest Ontology, CHEBI_16977)

Genes (21):
AARS1, AARS2, ABAT, AGXT, AGXT2, GPT, GPT2, KYNU, MOCOS, NFS1, PGLYRP1, PGLYRP2, PGLYRP3, PGLYRP4, PHYKPL, SCLY, SLC16A10, SLC1A4, SLC36A1, SLC38A3, SLC7A8

Link: http://www.hmdb.ca/metabolites/HMDB00161
